Organism: Homo sapiens
Source: ChEA3 tissue library, pancreas
Content: genes co-expressed with the factor in samples of this tissue

Co-expressed genes (300):
HOXC8 C1QTNF12 ATP8B3 HOXC10 PUS1 HOXC11 HOXC9 SUPT5H TIMM50 AKT2 ESX1 CCDC137 FOXO1B PRAME PRR35 SAMD4B CGAS PAX2 HMX3 TMEM278 KREMEN2 CNTROB HMX2 MED29 MAP3K14
QTGAL SARS2 DDX43 PAF1 ZNF780B HOXC12 TBX1 HOXB7 WDR62 RP11-126O22.1 SLC35F2 LRFN1 DLX2 PXN CEND1 FBXO17 HOXB5 ZNF546 HAPLN3 MCOLN2 U2AF2 VAX1 HOXC13 TPX2 CIMAP1D
MAP3K10 SLFNL1 RP1-302G2.5 AVPR2 YIF1B RP11-55J15.2 PTPN14 DHX37 BARX1 CENPI H3P4 ATF5 HOXB4 B4GALNT1 NXN MELK PSMC4 ATAD3B CABYR RP11-496I2.5 KIF4A BTNL9 PRPF3 CYB5R2 NFKBIB
SGO2 OSCAR RGS20 HOXB6 CIP2A PLEKHG2 TNNT1 RPS6P8 TBCD SPAG5 RBM24 CTPS1 KNOP1 DYRK1B ELMOD1 ARHGAP11A CCNP TYMS KIF25 DDIAS ZNHIT6 RUMY2 NOC2L INHBB PHLDA2
FBL HERC4 NDE1 MYBL1 KCNQ5 OSBPL1A CARD18 POLE ANLN EEPD1 KHSRPP1 HTR1B KIF23 FASTKD4 SLC25A43 BIRC5 CEP55 PABIR2 RP11-145E5.5 ARHGEF39 GRHPR ANAPC7 TRIM6 FSCN1 RACGAP1
OVOL3 CDCA5 PLK1 RP11-146E13.5 RP11-834C11.12 ERCC6L PITX3 TCAM1P EIF3B KIF22 FBXO27 CHEK1 RRP1 NF2 RUMY4 BUB1 C12orf56 ARHGAP29 PRRT4 ZIC2 MRGBP TRIM65 EPB41L2 NUP85 RPSAP65
MYBBP1A KNL1 HJURP MCM8 FHL2 PRICKLE3 CTC-471F3.5 ECT2 BUB1B WNT10B PAK4 TOP3A SPATS2L LRWD1 PIF1 OOEP GINS1 PPAN MICB RP11-126O22.10 PTDSS2 ISOC2 CTB-14A14.2 RP11-126O22.11 EML4
OSR2 DLX3 GBX2 TEDC2 MFGE8 HELLS POLA2 KCTD5 BRME1 RP11-126O22.2 ESPL1 NFATC2IP POLR1E ZNF787 AC013461.1 PIAS3 TMEM44 RP11-71B7.1 RRM2 HHIPL2 FAAP24 SATB2 MAMSTR LRRC46 CACNG8
EMD CD109 TBC1D8 DBF4B UBE2S DPF1 MUS81 SBK3 GTSE1 RP11-126O22.9 GATD1 CHRNA10 NEU4 RPS16 IMPDH1 LLNLR-304A6.2 SPDL1 SLC4A11 RP11-561N12.5 PRC1 RP11-126O22.8 RP11-126O22.7 CDCA7 LA16C-60H5.7 DDX56
DAZAP1 GNG13 DNAJA3 DLX4 RUMY1 NRIP3 VPS37B HSPBP1 SNX18P7 MRPS12 DEPDC1 RAD54L ACP7 CCDC74A HASPIN KRI1 QPCTL ADORA2B TRIP13 RNH1 GEN1 SLC25A10 DRAP1 DPY19L2P1 CCP110
PDE4A SPACDR CDCA8 CDC7 NETO2 FAM53A CBL SLC10A4 SKA1 GALNS POLR1G DNAAF3 UTP14A NEMP1 KRT8P12 GAS2L3 DECR2 BNIP3P11 ABCC1 ITPRIPL1 MMP17 ZIC5 TIMM44 TSPAN4 NFIX
KCTD1 DUXAP9 KIF11 TROAP PPRC1 AL590762.7 BOP1 DNAAF5 PMS2CL DPRXP4 ZNF215 NCAPH KPNB1 SEPTIN9 CENPF DLL3 PSRC1 SMC4 GAREM2 RP11-125H8.1 TRIM28 SIM2 MIIP AC004840.8 TRAF2

Transcription factor: HOXC6 (homeobox C6)
